Transcription factor: SP3 (Sp3 transcription factor)
Species: Homo sapiens
Database: TransmiR v3, ChIP-seq

Level 1: binding at a predicted promoter (118):
hsa-mir-101-1, hsa-mir-10392, hsa-mir-10397, hsa-mir-10398, hsa-mir-10523, hsa-mir-106b, hsa-mir-107, hsa-mir-1179, hsa-mir-1183, hsa-mir-12114, hsa-mir-12119, hsa-mir-12121, hsa-mir-12122, hsa-mir-12127, hsa-mir-12132, hsa-mir-12136, hsa-mir-1225, hsa-mir-1227, hsa-mir-1228, hsa-mir-1244-1, hsa-mir-1271, hsa-mir-129-2, hsa-mir-1302-10, hsa-mir-146b, hsa-mir-25,
hsa-mir-26b, hsa-mir-2861, hsa-mir-3134, hsa-mir-3139, hsa-mir-3178, hsa-mir-3180-1, hsa-mir-3180-2, hsa-mir-3180-3, hsa-mir-3180-4, hsa-mir-3180-5, hsa-mir-3185, hsa-mir-3188, hsa-mir-3198-2, hsa-mir-3202-1, hsa-mir-330, hsa-mir-337, hsa-mir-339, hsa-mir-3661, hsa-mir-3671, hsa-mir-3678, hsa-mir-3680-2, hsa-mir-3692, hsa-mir-378d-2, hsa-mir-3913-1, hsa-mir-3913-2,
hsa-mir-3943, hsa-mir-3960, hsa-mir-3978, hsa-mir-4488, hsa-mir-4516, hsa-mir-4520-2, hsa-mir-4522, hsa-mir-4530, hsa-mir-4638, hsa-mir-4647, hsa-mir-4660, hsa-mir-4665, hsa-mir-4667, hsa-mir-4680, hsa-mir-4706, hsa-mir-4710, hsa-mir-4726, hsa-mir-4728, hsa-mir-4734, hsa-mir-4746, hsa-mir-4757, hsa-mir-4761, hsa-mir-4793, hsa-mir-5004, hsa-mir-5087,
hsa-mir-5188, hsa-mir-5189, hsa-mir-5194, hsa-mir-548v, hsa-mir-5584, hsa-mir-563, hsa-mir-564, hsa-mir-568, hsa-mir-5690, hsa-mir-5787, hsa-mir-6073, hsa-mir-6089-1, hsa-mir-629, hsa-mir-632, hsa-mir-639, hsa-mir-6511a-2, hsa-mir-6516, hsa-mir-652, hsa-mir-665, hsa-mir-670, hsa-mir-671, hsa-mir-6717, hsa-mir-6736, hsa-mir-6740, hsa-mir-6754,
hsa-mir-6755, hsa-mir-6770-2, hsa-mir-6773, hsa-mir-6789, hsa-mir-6796, hsa-mir-6810, hsa-mir-6813, hsa-mir-6872, hsa-mir-6880, hsa-mir-6883, hsa-mir-7-2, hsa-mir-7161, hsa-mir-7974, hsa-mir-8072, hsa-mir-8075, hsa-mir-8085, hsa-mir-93, hsa-mir-9898

Level 2: binding at a promoter supported by high-throughput data (276):
hsa-let-7a-1, hsa-let-7d, hsa-let-7e, hsa-let-7f-1, hsa-mir-103a-1, hsa-mir-103a-2, hsa-mir-1178, hsa-mir-1180, hsa-mir-1181, hsa-mir-1182, hsa-mir-1236, hsa-mir-1238, hsa-mir-1249, hsa-mir-1255a, hsa-mir-1255b-2, hsa-mir-125a, hsa-mir-1273d, hsa-mir-1273h, hsa-mir-1277, hsa-mir-1278, hsa-mir-1281, hsa-mir-1289-1, hsa-mir-1290, hsa-mir-1293, hsa-mir-1303,
hsa-mir-1307, hsa-mir-1322, hsa-mir-1343, hsa-mir-1537, hsa-mir-1539, hsa-mir-15b, hsa-mir-16-2, hsa-mir-182, hsa-mir-183, hsa-mir-191, hsa-mir-1913, hsa-mir-1914, hsa-mir-198, hsa-mir-2110, hsa-mir-22, hsa-mir-2277, hsa-mir-2467, hsa-mir-2909, hsa-mir-301a, hsa-mir-3064, hsa-mir-30b, hsa-mir-30c-1, hsa-mir-30d, hsa-mir-30e, hsa-mir-3116-1,
hsa-mir-3132, hsa-mir-3133, hsa-mir-3140, hsa-mir-3162, hsa-mir-3163, hsa-mir-3164, hsa-mir-3165, hsa-mir-3173, hsa-mir-3176, hsa-mir-3181, hsa-mir-3192, hsa-mir-32, hsa-mir-320a, hsa-mir-320e, hsa-mir-324, hsa-mir-33a, hsa-mir-3607, hsa-mir-3652, hsa-mir-3653, hsa-mir-3656, hsa-mir-3659, hsa-mir-3677, hsa-mir-3691, hsa-mir-3909, hsa-mir-3912,
hsa-mir-3917, hsa-mir-3940, hsa-mir-3944, hsa-mir-425, hsa-mir-4258, hsa-mir-4329, hsa-mir-4427, hsa-mir-4434, hsa-mir-4440, hsa-mir-4441, hsa-mir-4444-1, hsa-mir-4449, hsa-mir-4453, hsa-mir-4458, hsa-mir-4479, hsa-mir-4482, hsa-mir-4511, hsa-mir-4512, hsa-mir-4517, hsa-mir-454, hsa-mir-4639, hsa-mir-4651, hsa-mir-4653, hsa-mir-4658, hsa-mir-4663,
hsa-mir-4677, hsa-mir-4690, hsa-mir-4695, hsa-mir-4707, hsa-mir-4709, hsa-mir-4721, hsa-mir-4727, hsa-mir-4730, hsa-mir-4733, hsa-mir-4743, hsa-mir-4745, hsa-mir-4748, hsa-mir-4749, hsa-mir-4750, hsa-mir-4751, hsa-mir-4753, hsa-mir-4755, hsa-mir-4762, hsa-mir-4765, hsa-mir-4781, hsa-mir-4796, hsa-mir-4797, hsa-mir-4803, hsa-mir-484, hsa-mir-4999,
hsa-mir-499a, hsa-mir-5000, hsa-mir-5001, hsa-mir-5009, hsa-mir-5047, hsa-mir-5088, hsa-mir-5089, hsa-mir-5094, hsa-mir-5187, hsa-mir-548al, hsa-mir-548aw, hsa-mir-548bb, hsa-mir-548d-1, hsa-mir-548e, hsa-mir-548h-3, hsa-mir-548k, hsa-mir-548l, hsa-mir-550a-1, hsa-mir-554, hsa-mir-5585, hsa-mir-5587, hsa-mir-5588, hsa-mir-567, hsa-mir-5682, hsa-mir-5687,
hsa-mir-5695, hsa-mir-5697, hsa-mir-5706, hsa-mir-580, hsa-mir-583, hsa-mir-586, hsa-mir-588, hsa-mir-593, hsa-mir-597, hsa-mir-598, hsa-mir-6125, hsa-mir-614, hsa-mir-616, hsa-mir-624, hsa-mir-630, hsa-mir-635, hsa-mir-636, hsa-mir-638, hsa-mir-640, hsa-mir-643, hsa-mir-647, hsa-mir-6505, hsa-mir-6506, hsa-mir-6511a-1, hsa-mir-6511b-1,
hsa-mir-6511b-2, hsa-mir-6514, hsa-mir-6515, hsa-mir-664b, hsa-mir-6719, hsa-mir-6728, hsa-mir-6729, hsa-mir-6733, hsa-mir-6734, hsa-mir-6735, hsa-mir-6741, hsa-mir-6743, hsa-mir-6749, hsa-mir-6750, hsa-mir-6752, hsa-mir-6758, hsa-mir-6759, hsa-mir-676, hsa-mir-6761, hsa-mir-6762, hsa-mir-6764, hsa-mir-6766, hsa-mir-6767, hsa-mir-6768, hsa-mir-6770-1,
hsa-mir-6770-3, hsa-mir-6776, hsa-mir-6778, hsa-mir-6780a, hsa-mir-6780b, hsa-mir-6785, hsa-mir-6786, hsa-mir-6791, hsa-mir-6793, hsa-mir-6797, hsa-mir-6798, hsa-mir-6799, hsa-mir-6801, hsa-mir-6802, hsa-mir-6803, hsa-mir-6804, hsa-mir-6806, hsa-mir-6814, hsa-mir-6816, hsa-mir-6818, hsa-mir-6819, hsa-mir-6823, hsa-mir-6825, hsa-mir-6827, hsa-mir-6831,
hsa-mir-6832, hsa-mir-6834, hsa-mir-6836, hsa-mir-6837, hsa-mir-6838, hsa-mir-6840, hsa-mir-6850, hsa-mir-6851, hsa-mir-6854, hsa-mir-6855, hsa-mir-6857, hsa-mir-6859-3, hsa-mir-6861, hsa-mir-6862-1, hsa-mir-6862-2, hsa-mir-6866, hsa-mir-6868, hsa-mir-6873, hsa-mir-6875, hsa-mir-6877, hsa-mir-6889, hsa-mir-6894, hsa-mir-6895, hsa-mir-7-1, hsa-mir-7106,
hsa-mir-7109, hsa-mir-7114, hsa-mir-744, hsa-mir-761, hsa-mir-762, hsa-mir-766, hsa-mir-769, hsa-mir-7703, hsa-mir-7705, hsa-mir-7976, hsa-mir-8066, hsa-mir-8077, hsa-mir-8086, hsa-mir-877, hsa-mir-922, hsa-mir-933, hsa-mir-940, hsa-mir-941-1, hsa-mir-941-2, hsa-mir-941-3, hsa-mir-941-4, hsa-mir-941-5, hsa-mir-942, hsa-mir-95, hsa-mir-96,
hsa-mir-99b
